# aminobutyraldehyde dehydrogenase (NAD+) activity

Organism: Danio rerio
Source: Gene Ontology annotations
Aspect: molecular function
Evidence codes: IBA biological aspect of ancestor

Catalysis of the reaction: 4-aminobutanal + NAD+ + H2O = 4-aminobutanoate + NADH + 2 H+.

Genes annotated directly (2):
- aldh9a1a.1 (aldehyde dehydrogenase 9 family, member A1a, tandem duplicate 1): enables, IBA
- aldh9a1b (aldehyde dehydrogenase 9 family, member A1b): enables, IBA

Identifier: GO:0019145
Parent terms: is a aldehyde dehydrogenase (NAD+) activity
